positive regulation of translational initiation
Saccharomyces cerevisiae S288C, Gene Ontology annotations

Any process that activates or increases the frequency, rate or extent of translational initiation.

Identifier: GO:0045948
Synonyms: up regulation of translational initiation; up-regulation of translational initiation; upregulation of translational initiation
Parent terms: is a regulation of translational initiation; is a positive regulation of translation
Regulates: positively regulates translational initiation
Child terms with annotated genes: positive regulation of translational initiation in response to stress (3); positive regulation of mitochondrial translational initiation (1)
Aspect: biological process
Evidence codes: IDA direct assay; IMP mutant phenotype

Genes annotated directly (5):
- DOM34 (ribosome dissociation factor DOM34): involved in, IDA PMID:24424461
- GCN3 (translation initiation factor eIF2B subunit alpha): involved in, IMP (part of positive regulation of cellular response to heat) PMID:34223816
- HBS1 (ribosome dissociation factor GTPase HBS1): involved in, IDA PMID:24424461
- RPB4 (DNA-directed RNA polymerase II subunit RPB4): involved in, IMP PMID:21074047
- RPB7 (DNA-directed RNA polymerase II subunit RPB7): involved in, IMP PMID:21074047

Complexes and other annotated entities (1):
- DOM34-HBS1 ribosome dissociation complex: involved in, IDA PMID:24424461

Further genes annotated to more specific terms (4):
- GCN1 (Gcn1p)
- GCN2 (serine/threonine-protein kinase GCN2)
- GCN20 (putative AAA family ATPase GCN20)
- PET309 (Pet309p)
